Organism: Homo sapiens
Source: TransmiR v3, literature

Activated microRNAs (4):
- hsa-mir-125a: SMMC-7721, Luciferase reporter assay; PMID 30840268
- hsa-let-7e: SMMC-7721, Luciferase reporter assay; PMID 30840268
- hsa-mir-99b: SMMC-7721, Luciferase reporter assay; PMID 30840268
- hsa-mir-100: PMID 24586203

Repressed microRNAs (28):
- hsa-mir-103: PMID 22908280
- hsa-mir-15b: PMID 22908280
- hsa-mir-107: PMID 22908280
- hsa-mir-34b: PMID 22134354
- hsa-mir-320a: A549;HEK-293T, ChIP, Luciferase reporter assay; PMID 34097859
- hsa-mir-205: feedback loop; PMID 25476932
- hsa-mir-128b: PMID 22908280
- hsa-mir-455: MCF7;MDA-MB-231, ChIP, Luciferase reporter assay; PMID 31492753
- hsa-mir-190: MCF10A, ChIP, Luciferase reporter assay; MDA-MB-231, ChIP; PMID 29510731, 30658681
- hsa-mir-200a: feedback loop; PMID 18829540, 22908280, 25178837
- hsa-mir-543: MDA-MB-231, ChIP, Luciferase reporter assay; PMID 32512343
- hsa-mir-375: PMID 27270433
- hsa-mir-33a: PC-3, ChIP, Luciferase reporter assay; PMID 31534537
- hsa-mir-485: 293FT;MDA-MB-231, ChIP, Luciferase reporter assay; PMID 36100877
- hsa-let-7: PMID 22388088
- hsa-mir-200b: feedback loop; SKOV3, ChIP; PMID 18829540, 22908280, 25178837, 33188287
- hsa-mir-141: feedback loop; PMID 18829540, 22384255, 24123265, 25178837
- hsa-mir-101-1: feedback loop; PMID 28109909
- hsa-mir-34c: PMID 22134354
- hsa-mir-145: PMID 22908280
- hsa-mir-144: MKN-45, Luciferase reporter assay; PMID 35126731
- hsa-mir-200c: feedback loop; nondilated aortic tissue, Luciferase reporter assay; MCF-7, ChIP; PMID 18829540, 22384255, 22908280, 25178837, 27456471, 24123265, 30280445, 30231924
- hsa-mir-429: feedback loop; PMID 25178837, 18829540
- hsa-mir-16: PMID 22908280
- hsa-mir-206: dermal microvascular endothelial cells, ChIP, Luciferase reporter assay; PMID 35570385
- hsa-mir-142: OV3R;SK3R, ChIP, Luciferase reporter assay; PMID 34163033
- hsa-mir-335: PMID 22908280
- hsa-mir-34a: feedback loop; MCF-7, ChIP; PMID 22134354, 22850877, 30231924

microRNAs reported both ways (4):
- hsa-mir-182: PMID 25394902, 24277930
- hsa-mir-183: feedback loop; HTR-8/SVneo, ChIP, Luciferase reporter assay; PMID 19935649, 24277930, 25394902, 36988055
- hsa-mir-203: PMID 19935649, 23175673
- hsa-mir-96: feedback loop; PMID 25394902, 24277930

Transcription factor: ZEB1 (zinc finger E-box binding homeobox 1)
